Gene list: L540
Species: Homo sapiens
Database: Harmonizome dataset CCLE Cell Line Gene Expression Profiles
Set type: cell line
Association: gene-cell line associations by differential expression of gene across cell lines
Measurement: gene expression by microarray

High expression (564):
LPA, OTOF, H2BC17, IRF5, PP12613, PLA2G2D, CYLD, CYTIP, CMAHP, CLDND1, IL10RA, BHLHE40, ZNF846, KIF2A, JMY, XYLT2, ITPR1, PGAP1, COPG2, CLEC16A, SMIM43, ADGRE1, NCALD, ARL6IP5, MIIP,
PPIL3, OXNAD1, RNF19B, ARID5A, SMIM10, LYRM4, TRIM25, TNPO3, RALB, LPAL2, ALKAL2, KLHL32, LOC100505609, LOC100506274, QTMAN, LOC647323, LINC00184, RASAL3, TNFRSF8, POMC, SLC38A9, SLC25A26, HMGN5, TRERF1, CPOX,
GPR15, TMEM182, APBA3, DOCK2, PEX5L, ADAM8, LOC100507283, DPP4, PSD4, FNIP2, CAPN10, PBX4, DGKE, ARL6IP6, FMNL1, DOCK3, SIGLEC17P, KLRB1, COL6A5, CIMAP2, OR2B6, GPR132, FARS2, GPR55, IL26,
SPEF2, CCR7, CFAP57, ADCY1, HTRA2, RGS14, FURIN, TMEM209, FAAP20, OTUD5, ZBED10P, CFLAR, NKG7, SMAP2, MFSD6, JUNB, ITPRIPL1, KIFAP3, SOCS1, RHEBL1, CD160, SIGLECL1, FAM167A, MAP3K20-AS1, KLRF1,
HOPX, KLHL14, SYCE3, SPAM1, ILDR1, TTLL13, HEMK1, TYW5, FBRS, EFCAB13, CCNDBP1, ITGAX, IFNA8, KCTD18, DRC9, IL12RB2, SYNE3, CYP19A1, LOC283588, EXOC2, FCHSD1, KIR2DL4, RNF34, LOC374443, UTS2B,
HSPH1, BATF3, ERGIC3, ADAM22, ZBTB1, LOC155060, ZNF333, SERPINB1, MB21D2, ASB7, RNF157, LSM6, PTPRN2, ZNF830, UVSSA, COL9A2, HSD3B7, SLC27A6, IL12RB1, SLC26A4, SH2D1B, CATSPERD, CCND2, HESX1, CCDC88B,
LRRFIP1, TUBA3C, MYO1G, ZFYVE28, GBP2, DUSP18, LOC284395, NCR1, TRIM41, ADGRD1, PLG, TCN2, FAM219A, RYBP, C20orf204, TNFRSF9, SLC25A12, GUSBP1, BLM, ATP8A1, GPR101, PLEKHA3, PTPRA, DEAF1, TENT4B,
KXD1, DCAF17, RPS6KB1, RRM2, CAMTA2, FBXO6, NFIL3, HIPK2, RNF32, MAL, HGC6.3, ENO1-AS1, ANKRD26P3, TTPAL, JAKMIP1, ZFAND5, LOC731424, PRDM2, CGGBP1, CLPP, STING1, DDB2, DUSP5, RFPL1S, C17orf58,
OTULIN, CCDC70, ACTR1B, IL2RB, PIK3R6, LOC100134368, FAM201A, CCDC50, ST8SIA4, HIC1, STPG1, AP2B1, CTXN3, USH2A, IFNG, CFAP53, ARL8B, CD86, MITD1, UBE2Z, TBX19, PRF1, TANK, IL22, ANKLE2,
PPID, ANO8, CCNG1, FGGY, NRM, GLB1L3, HROB, IL2RA, TNIP2, KIR2DS4, CACNA1C, ZNF277, CFAP126, IL21R, DHX8, HOXB9, ING3, GZMB, TSC22D4, BARX2, TPRG1, GAD1, RPS6KA5, JAK3, PMS1,
SQOR, TMEM256, MAPK11, ILRUN, SH2D2A, CDH19, MAP3K4, TADA2A, KIR3DL2, C6orf62, AHCYL2, SLC35E4, KBTBD3, FAS, GYG1, ATP2B4, SPPL2A, KDM4C, ZFAS1, ARRB2, SNIP1, ZNF266, RNF19A, FLOT1, UHRF2,
C2orf69, IL1RN, PI4K2B, MAP3K14, FASTKD2, LSP1, HACD4, RIPK1, TMEM168, DMRT2, ALPK1, APOL4, ZDHHC18, ASXL1, CCDC136, CSF1R, KIR3DL1, FUT2BP, KRTAP9-3, DNAAF6, SLC27A2, DENND1C, CACNA1F, ACVR1C, DPY19L1,
ANKRD44, IL4I1, PIF1, CD2, OR3A1, BRD10, HLX, EIF4E3, PPP2R2B, ZBTB7C-AS2, C4orf46, LINC01588, ZDBF2, ADCY3, MEI1, HTR1A, TYK2, UBE2R2, HUS1B, CES4A, ASNSD1, ZNF557, ACTN3, IFFO2, POLK,
ICMT-DT, SNORA74A, NAA80, SELPLG, LOC100128554, LOC286059, LRRC63, ZFYVE1, ZNF267, LOC100130691, SATB1, ACTR3, KYAT3, GBP4, SEPTIN4, PITPNB, RCAN2, ANKRA2, GZMH, MS4A4A, HLA-DRB6, CISH, CPXCR1, HDIP1, SMARCAL1,
MTX2, ARHGEF17, FIGNL1, CFI, RAB8A, WIPF1, ZC3H12C, GALNS, PSIP1, RACGAP1P1, IRGM, IRAK4, IAH1, GIMAP8, FYRD1, DIP2A, DARS1, RPA2, BLK, APLF, ORMDL3, KRI1, UBE2G1, COX10, ZCRB1,
KCTD13, ETV7, SERPINB6, JAM2, OSGEPL1, NPAP1, SPATA2, KCNC4, IDUA, PRDM1, SUZ12, HECA, IL18R1, RMI2, CNGA4, CD247, RPGR, TSPAN33, RNF10, POLG, CRYBG3, RIOX2, MLLT6, MAEL, DRC2,
STAT5B, TMEM185B, CD74, ETFDH, LOC100129098, CASZ1, NPRL2, SHBG, CDC42SE2, NEBL, TAS1R1, H6PD, ZBTB32, PCDH15, OR2C1, VN1R5, H3C1, PITPNC1, EVC2, LOC100507201, ABCD2, HAVCR2, MRPS18B, ERMN, TUBBP5,
RASGRP1, CFAP97, HMGB4, SLC25A45, C2CD2L, CCDC38, LIN52, MARCHF2, TRIM38, ACVR1, DOCK8-AS1, HDAC4, EML2, GNGT2, PARP15, RUNX2, ATF3, PIGX, IL13, ACP1, POT1, ORC2, ALKBH7, ODF1, C3orf18,
PHYKPL, SNHG8, DPH3, LINC00515, FAM186B, BATF, RNF38, ZC3H8, AOC2, MGST3, ZC2HC1C, FAM162A, MIR155HG, TMEM128, H2AC16, BCAP29, AP1M1, INPP5K, NOX5, MAT2B, KRTAP5-9, GABBR1, CATSPER1, ENPP2, CREBRF,
NUFIP2, LOC100289092, THG1L, KRTAP17-1, ELMO1, IRF2, NUB1, PPM1K, INTS2, AGFG2, USP2, PPP1R18, EDEM1, GPR183, BLTP3B, FAAP24, PRM2, GTF3C3, EBI3, BECN1, RNF214, DENND11, MPPE1, CSGALNACT2, TOGARAM2,
LINC00347, NCAPH, MCUB, CC2D1B, CFTR, TMOD1, ITSN2, JAK2, STX11, PLAG1, SUPT4H1, PMS2P1, SIRT6, SLC26A11, IER5, P2RY12, HIVEP1, ZC3H6, RNF144A, BPIFB2, MED16, TBX21, HLA-E, IQGAP1, ERAP1,
UBALD2, SLC66A3, C6orf136, KICS2, DOK1, KCNE2, TAF1B, APOL3, MDM2, PHF20, LOC100128374, POC1A, TMEM18, CYTH4, LZTR1, MTMR4, ULK3, CCDC169, FDXACB1, ROBO3, CRIPAK, PHF21B, NUP210P1, TMEM135, GPN1,
HYCC2, MARCHF7, MRPS6, CNBP, CCDC93, PTGIS, UBA52, ANKRD2, SPINK6, AGK, STK16, KRAS, ITGB7, ARHGAP10

Low expression (240):
SOD1, ZNF252P, KIZ, PDP1, TMEM9, KIAA0930, ZNF226, AGGF1, ZNF26, SSH1, ABHD8, ZNF765, STK25, NSDHL, ARHGAP21, G2E3, HSBP1, PRXL2A, CORO1C, LACTB, RNASET2, GNAZ, TTYH3, TCF12, ZNF225,
ZNF235, UBE2Q2, SC5D, BTBD3, OCRL, IFTAP, MICAL3, MKKS, PSMB7, TBX20, ZNF136, URB1-DT, KDELR2, ZCCHC14, SYNJ2BP, BHLHE23, ZNF222, CERS6, ARB2A, EVI5, ENDOG, FAM120C, ZNF383, SLC31A1, ZNF160,
ZKSCAN4, CHPT1, KDM5B, HMCN2, VPS26A, ATPAF1, PFKP, YAE1, TUBB4B, ICAM3, RAD23B, ZNF84, THNSL1, USP6NL, CORO1B, IFT88, MARCKSL1, MLYCD, RAB40B, PUF60, MTFR1, CCDC106, SURF6, PLEKHA1, SLX4IP,
GRAMD4, ZNF100, KANK2, ZNF268, TCEAL1, BCL7A, TOGARAM1, TBC1D14, ZSCAN5A, TSC22D1, ABCA11P, FUNDC1, LRRC8A, CXXC5, ZNF875, PPP1R16A, ST13, FADS1, ZNF112, SDCBP, ZNF480, SCRIB, HSD17B12, ZNF234, RHOQ,
NRIP1, ZNF140, ZBTB8A, DCAF12L1, ZNF280D, RAB2A, ZBTB47, DHCR24, SOX4, ZNF816, DOLK, FNBP1L, GNPNAT1, NRBP2, PGM3, SOCS6, STAM, PIN4, ZNF605, ZBTB10, MAFG-AS1, RRAS2, ZNF260, ZNF12, MNS1,
LYSMD4, KRT27, SIMC1, UBE2E1, ZNF440, METTL3, LACTB2, UPRT, PCAT6, RLIM, PICK1, YIPF6, MINDY1, ADO, HEBP1, FLNC, PACSIN3, WASF1, ZNF573, PRDX4, BRD3OS, MRPL14, ZNF32, TANC1, TRIQK,
SEPTIN11, MAGI2, PLXNB2, LOC441179, IFT140, ZNF44, TBC1D29P, MTERF1, XAGE3, MFSD1, MTSS2, HSPA5, HOXC8, AGTRAP, ARMCX5-GPRASP2, LZTS2, KIF26A, RC3H2, ZNF567, ST7-AS2, SNORD114-3, ALCAM, SEPTIN9, LOC284600, MPDU1,
USP54, BID, AGAP1, TMEM231, PARD3, TCEAL4, PKN2, FAM234A, CKAP4, COTL1, ERLIN1, COG4, JPT2, ANKRD30A, CDKN2C, CRAMP1, EPB41L5, GOLGA2, TCEAL9, MAGED1, TCEAL8, ZDHHC9, ENKD1, DBN1, SOD2,
ZNF468, DRC4, SRP9, TXNIP, ZNF362, PIR, EIF4EBP1, TMEM80, EXO5, POLR3H, PLPPR4, PTPRF, IDH1, COX8C, CBY1, ST7, PPP2CB, CCDC34, ZNF793, DAD1, PDCL, ANKRD50, INPP5A, PMPCA, TBC1D9,
RAB15, POGLUT3, LRRC19, SLC38A7, ATP1B1, RAB40C, KCNJ12, RXRA, ITM2C, CXCL6, LAPTM4B, PSAP, ABCD3, ATP6V1G1, KLF3
